GO term: metal ion binding
Species: Rattus norvegicus
Database: Gene Ontology annotations
Description: Binding to a metal ion.
Identifier: GO:0046872
Synonyms: metal binding
Parent terms: is a cation binding
Child terms with annotated genes: magnesium ion binding (252); calcium ion binding (698); alkali metal ion binding (21); lead ion binding (3); metal chelating activity (1); transition metal ion binding (1131)
Aspect: molecular function
Further genes annotated only to more specific terms: 1867
Evidence codes: IBA biological aspect of ancestor; IC inferred by curator; IDA direct assay; IEA electronic annotation; IPI physical interaction; ISO sequence orthology; ISS sequence or structural similarity; NAS non-traceable author statement

Genes annotated directly (12):
- Acvr1c (activin A receptor type 1C): enables, IC PMID:8875430
- Fbp1 (fructose-bisphosphatase 1): enables, ISS; IEA; ISO
- Hspd1l2 (heat shock protein family D (Hsp60) member 1 like 2): enables, IBA
- Hspe1 (heat shock protein family E (Hsp10) member 1): enables, IBA
- Mblac1 (metallo-beta-lactamase domain containing 1): enables, ISS; IEA; ISO
- Mt1a (metallothionein 1a): enables, IEA; IBA; ISO
- Mt2 (metallothionein 2): enables, IEA; IBA
- Mt3 (metallothionein 3): enables, IEA; IBA; ISO
- Mt4 (metallothionein 4): enables, IEA; IBA; ISO
- Pir (pirin): enables, ISS; IEA; ISO
- Polb (DNA polymerase beta): enables, IDA PMID:11330999
- Rpe (ribulose-5-phosphate-3-epimerase): enables, IBA; ISO

Genes annotated directly: enables, IEA (292):
Acaca, Acacb, Acp7, Adhfe1, Agmat, Alad, Alox12, Alox12b, Alox12e, Alox15, Alox15b, Alox5, Aloxe3, Ankfy1, Aox1, Aox2, Aox3, Aox4, Apip, Arg1, Arg2, Arih1, Arih2, Armc1, Atox1,
Atp7a, Atp7b, Birc2, Birc3, Birc6, Birc7, Brca1, Bsn, Cad, Carns1, Cbl, Cblb, Ccs, Cdkal1, Cnot4, Cpsf4, Cpsf4l, Cpsf4l2, Cyb561, Dcp2, Ddhd1, Ddhd2, Dhx57, Dph3, Drg1,
Drg2, Dtx4, Dus3l, Eea1, Elp3, Endod1, Endog, Endou, Enpp1, Enpp2, Enpp3, ENSRNOG00000066862, Exo1, Exog, Fgd1, Fgd2, Fgd3, Fgd4, Fgd5, Fgd6, Fyco1, Gart, Glo1, Gna14, Gnaq,
Gnat1, Gnat2, Gtpbp10, Gtpbp6, Haao, Hectd1, Helz, Herc2, Hgs, Hif1an, Ide, Idi2, Idi2-ps1, Idi2l2, Idi2l3, Ido1, Ido2, Impdh1, Impdh2, Jmjd1c, Jmjd4, Jmjd7, Kdm2a, Kdm2b, Kdm3b,
Kdm4a, Kdm4b, Kdm4c, Kdm5a, Kdm5b, Kdm5c, Kdm5d, Kdm6a, Kdm6b, Kdm7a, Lap3, Leng9, Lman2, Lman2l, LOC102550988, LOC102551575, LOC120097764, LOC134482631, LOC134482634, LOC134482635, LOC134482779, LOC134482866, LOC134484128, LOC134484812, Lonrf1,
Lonrf3, Mbnl1, Mbnl2, Mbnl3, Mccc1, Metap1, Metap1d, Metap2, Mib1, Mib2, Mkrn1, Mkrn2, Mkrn3, Mmut, Mocs1, Mtg2, Mtmr3, Mtmr4, Mtr, Naip5, Naip6, Npepl1, Nrdc, Nt5e, Nudt11,
Nudt12, Nudt13, Nudt14, Nudt15, Nudt16, Nudt17, Nudt7, Nudt8, Nup42, Pan3, Parn, Parp12, Pc, Pcca, Pclo, Pde1a, Pde6c, Pde7b, Pde8a, Pde8b, Phf2, Phf8, Phf8l, Phlpp2, Pikfyve,
Pitpnm1, Pitpnm2, Pitpnm3, Pitrm1, Plekhf1, Plekhf2, Pmpca, Pmpcb, Pp2d1, Ppm1d, Ppm1l, Ppm1m, Ppm1n, Ppp1r10, Pptc7, Prr3, Rbm22, Rbm26, Rbm27, Rbsn, Rc3h1, Rc3h2, Rimkla, Rimklb, Rimklbl1,
Rnf10, Rnf112, Rnf113a1, Rnf113a2, Rnf121, Rnf168, Rnf180, Rnf185, Rnf20, Rnf207, Rnf213, Rnf220, Rnf40, Rnf8, Rsad1, Rtel1, Rufy1, Sec23ip, Smap1, Sod1, Sod2, Sod3, Srr, Sucla2, Suclg2,
Tab1, Tdo2, Tgfbr2, Tiparp, Toe1, Topors, Traf2, Traf4, Traf6, Trim15, Trim3, Trim30c, Trim40, Trim43a, Trim71, Trmt1, Trmt44, Tyw1, Tyw5, U2af1, U2af1l4, Unk, Unkl, Upf1, Uqcrc1,
Uqcrc2, Uty, Wdfy1, Wdfy2, Wdfy3, Xdh, Zc3h10, Zc3h11a, Zc3h12b, Zc3h12c, Zc3h12d, Zc3h13, Zc3h14, Zc3h15, Zc3h15l1, Zc3h18, Zc3h3, Zc3h4, Zc3h6, Zc3h7a, Zc3h7b, Zc3h8, Zc3hav1, Zc3hav1l, Zfp36,
Zfp36l1, Zfp36l2, Zfp36l3, Zfp711, Zfx, Zfy1, Zfyve1, Zfyve16, Zfyve19, Zfyve21, Zfyve26, Zfyve27, Zfyve28, Zfyve9, Zgpat, Zmat5, Zrsr2

Genes annotated directly: enables, IEA; ISO (6):
Cps1, Papolg, Postn, Prnp, Rag1, Scd

Genes annotated directly: enables, ISO (8):
- Slc39a4 (solute carrier family 39 member 4)
- Snn (stannin)
- Cisd3 (CDGSH iron sulfur domain 3)
- Lman1 (lectin, mannose-binding, 1)
- Rtn4 (reticulon 4)
- F9 (coagulation factor IX)
- Cpsf3 (cleavage and polyadenylation specific factor 3)
- Plod3 (procollagen-lysine, 2-oxoglutarate 5-dioxygenase 3)

Genes annotated directly: enables, ISS; ISO (4):
- Apex1 (apurinic/apyrimidinic endodeoxyribonuclease 1)
- Hmgcl (3-hydroxy-3-methylglutaryl-CoA lyase)
- Hrg (histidine-rich glycoprotein)
- Hrgl1 (histidine-rich glycoprotein like 1)

Complexes and other annotated entities (6):
- Amyloid-beta protein 40 complex: enables, IPI PMID:22225807
- Amyloid-beta protein 40 oligomeric complex: enables, NAS PMID:26898943
- Amyloid-beta protein 40/42 complex: enables, IPI PMID:22225807
- Amyloid-beta protein 40/42 oligomeric complex: enables, NAS PMID:26898943
- Amyloid-beta protein 42 complex: enables, IPI PMID:22225807
- Amyloid-beta protein 42 oligomeric complex: enables, NAS PMID:26898943
